Gene list: Neurotransmitter receptor complex
Species: Homo sapiens
Database: Enrichr library Jensen COMPARTMENTS
Set type: proteins located in a subcellular compartment
Resource: http://compartments.jensenlab.org/

Genes (41):
ABHD12 ABHD6 CACNG2 CACNG3 CACNG4 CACNG5 CACNG7 CACNG8 CNIH2 CNIH3 CPT1C DLG3 DLG4 EPS8 GRIA1 GRIA2 GRIA3 GRIA4 GRID2 GRIK2 GRIK4 GRIK5 GRIN1 GRIN2A GRIN2B
GRIN2C GRIN2D GRIN3A GRIN3B NLGN1 OLFM2 OLFM3 PORCN PTK2B SACM1L SHANK1 SHISA7 SHISA8 SHISA9 VWC2 VWC2L
